Set: UTP22
Organism: Saccharomyces cerevisiae
Source: YeastEnrichr library PPI Hubs BioGRID 2018
Set type: interaction partners of the named gene

Genes (140):
RPS17B, PRP43, HHF2, SSB1, CTK1, HHF1, RRP7, NOP1, MAG1, SET2, RRP36, RPS1B, UTP20, PWP2, PNO1, ESF1, IMP4, TYS1, UTP8, GBP2, PUF2, ECM16, RDN37-1, PHO85, TSR1,
CMR1, NOP58, CAB3, ARD1, ESF2, RAD53, SNR5, DIS3, BFR2, PUS1, RPS22A, NOC4, IFH1, DIM1, NOP53, ELA1, RLP7, EST1, MUS81, ALK2, RPL30, UTP30, RPS24B, NOP9, CKA1,
TDA7, RPS17A, RRS1, ROK1, ULP2, VAM6, RPS11A, EMG1, SSA1, NOP2, CKB1, ROM2, RDN37-2, URN1, UTP9, LOS1, ISW1, SCC4, CBF5, RRP46, UTP22, STM1, DPB2, MMS22, RPS13,
UTP6, NOC2, SNR17B, RKM1, DHR2, NOP19, BUL2, UTP18, RTK1, RPC82, DIP2, SGN1, RPS8A, RIO2, RPS5, DSN1, RPL20B, RRP5, PUF3, HMO1, GCN5, SAP185, KRE33, NOP14, RRP9,
ASC1, RRP45, UBP10, RPS7A, CKB2, EBP2, KNS1, RPS4A, ENP2, SSB2, MRD1, CKA2, RPS4B, NAN1, IMP3, FAF1, BUD21, SPT2, SNR17A, BRX1, DHH1, UTP4, FHL1, PXR1, HHT1,
SBP1, UTP7, MAG2, MPP10, UTP21, BCK1, CMS1, HHT2, KRR1, MAK11, ENP1, ESS1, UTP10, MRPS5, SPB4
